# mycophenolate mofetil CTD 00002572

Organism: Homo sapiens
Source: Enrichr library DSigDB
Set type: genes related to a drug: targets, kinase assay hits, perturbation signatures and literature links
Resource: http://tanlab.ucdenver.edu/DSigDB/DSigDBv1.0/

Genes (12):
- AR (androgen receptor)
- BAK1 (BCL2 antagonist/killer 1)
- BCL2 (BCL2 apoptosis regulator)
- CASP3 (caspase 3)
- CYCS (cytochrome c, somatic)
- ESR1 (estrogen receptor 1)
- IL6 (interleukin 6)
- NFE2L2 (NFE2 like bZIP transcription factor 2)
- NR1H4 (nuclear receptor subfamily 1 group H member 4)
- PPARG (peroxisome proliferator activated receptor gamma)
- SLC22A2 (solute carrier family 22 member 2)
- TDP1 (tyrosyl-DNA phosphodiesterase 1)
